Ndc80 complex
Gallus gallus, Gene Ontology annotations

An essential outer kinetochore complex involved in the attachment of microtubule ends to the chromosomes during mitosis.

Identifier: GO:0031262
Synonyms: Nuf2-Ndc80 complex
Parent terms: is a protein-containing complex; part of outer kinetochore
Aspect: cellular component
Evidence codes: IBA biological aspect of ancestor; IEA electronic annotation; ISS sequence or structural similarity

Genes annotated directly (3):
- NDC80 (NDC80, kinetochore complex component): part of, IEA; ISS; IBA
- NUF2 (NUF2, NDC80 kinetochore complex component): part of, IEA; IBA; ISS
- SPC25 (SPC25, NDC80 kinetochore complex component): part of, IEA
